Organism: Mus musculus
Source: MSigDB 2026.2.Mm, GO biological process

Members (103):
Abcb1a, Abcb1b, Abcg2, Ace, Ago3, Ang, Ang2, Ang4, Ang5, Ang6, Arih2, Atxn1l, Babam1, Bmp4, Ccne1, Cd34, Ctc1, Cxcl1, Dab2, Dgcr8, Dppa2, Dsg2, Eif2ak2, Epcam, Etv6,
Fbln1, Fermt1, Fermt2, Fgfr1, Fubp1, Gba1, Gja1, Hdac5, Hmga2, Hmgb2, Hnrnpu, Ift80, Irgm1, Kat7, Kdf1, Kdm1a, Kitl, L3mbtl2, Ltbp3, Mecom, Mir143, Mir145a, Mir145b, Mir205, Mir320,
Mir702, Mpl, N4bp2l2, Ncoa3, Ndufs6, Nes, Nf2, Nfatc1, Nfya, Ngf, Nkap, Nr2e1, Ovol1, Ovol2, Ovol3, Pdcd2, Pim1, Prg4, Prnp, Ptprc, Rnf43, Sart3, Scrg1, Septin4, Setd1a,
Sfrp2, Shb, Sirt6, Six2, Snai2, Sox11, Sox17, Sox18, Taf4b, Tbx3, Tert, Tgfb1, Tgfbr1, Thpo, Trim71, Tsc22d1, Ttyh1, Vegfc, Wnt1, Wnt10b, Wnt2b, Wnt3, Wnt5a, Yap1, Yjefn3,
Ythdf2, Zfp36l1, Znrf3

Gene set: GOBP_STEM_CELL_PROLIFERATION
stem cell proliferation
Exact source: GO:0072089
